NBEAL1 (Homo sapiens): relations recorded in MSigDB transcription factor motif sets

NBEAL1 has its expression controlled by MYOD1; TFCP2.